establishment of mitotic sister chromatid cohesion
Danio rerio, Gene Ontology annotations

The process in which the sister chromatids of a replicated chromosome become joined along the entire length of the chromosome during S phase during a mitotic cell cycle.

Identifier: GO:0034087
Parent terms: is a establishment of sister chromatid cohesion; is a mitotic cell cycle process; part of mitotic sister chromatid cohesion
Aspect: biological process
Evidence codes: IBA biological aspect of ancestor; ISS sequence or structural similarity

Genes annotated directly (3):
- nipbla (NIPBL cohesin loading factor a): involved in, IBA
- naa50 (N-alpha-acetyltransferase 50, NatE catalytic subunit): involved in, ISS
- nipblb (NIPBL cohesin loading factor b): involved in, IBA
